Compound: PD183048
Species: Homo sapiens
Database: Probes & Drugs

Targets (11):
- HDAC3 (histone deacetylase 3): biochemical pActivity 6.21
- HDAC9 (histone deacetylase 9): biochemical pActivity 6.21
- HDAC2 (histone deacetylase 2): biochemical pActivity 6.21
- HDAC8 (histone deacetylase 8): biochemical pActivity 6.21
- HDAC5 (histone deacetylase 5): biochemical pActivity 6.21
- HDAC1 (histone deacetylase 1): biochemical pActivity 6.21
- HDAC7 (histone deacetylase 7): biochemical pActivity 6.21
- HDAC4 (histone deacetylase 4): biochemical pActivity 6.21
- HDAC11 (histone deacetylase 11): biochemical pActivity 6.21
- HDAC10 (histone deacetylase 10): biochemical pActivity 6.21
- HDAC6 (histone deacetylase 6): biochemical pActivity 6.21
